# PD232153

Organism: Homo sapiens
Source: Probes & Drugs

Targets (16):
- ALDH1A1 (aldehyde dehydrogenase 1 family member A1): biochemical pActivity 4.9
- APEX1 (apurinic/apyrimidinic endodeoxyribonuclease 1): biochemical pActivity 4.85
- DNAB: biochemical pActivity 5.08
- FBXO3 (F-box protein 3): biochemical pActivity 6.1
- FFP: biochemical pActivity 4.35
- HPGD (15-hydroxyprostaglandin dehydrogenase): biochemical pActivity 4.8
- KDM4E (lysine demethylase 4E): biochemical pActivity 4.9
- KMT2A (lysine methyltransferase 2A): biochemical pActivity 4.75
- MAPT (microtubule associated protein tau): biochemical pActivity 5.15
- MEN1 (menin 1): biochemical pActivity 4.75
- PKM (pyruvate kinase M1/2): biochemical pActivity 4.45
- POLB (DNA polymerase beta): biochemical pActivity 4.65
- RAD51 (RAD51 recombinase): biochemical pActivity 5.56
- RECQL (RecQ like helicase): biochemical pActivity 5.15
- RORC (RAR related orphan receptor C): biochemical pActivity 4.9
- TDP1 (tyrosyl-DNA phosphodiesterase 1): biochemical pActivity 5.45
